branched-chain 2-oxo acid dehydrogenase activity
Pseudomonas aeruginosa PAO1, Gene Ontology annotations

Catalysis of the reaction: N(6)-[(R)-lipoyl]-L-lysyl-[dihydrolipoyllysine-residue (2-methylpropanoyl)transferase] + 3-methyl-2-oxobutanoate + H+ = N(6)-[(R)-S(8)-2-methylpropanoyldihydrolipoyl]-L-lysyl-[dihydrolipoyllysine-residue (2-methylpropanoyl)transferase] + CO2. Also acts on 4-methyl-2-oxopentanoate and (S)-3-methyl-2-oxopentanoate, so that it acts on the 2-oxo acids that derive from the action of transaminases on valine, leucine and isoleucine.

Identifier: GO:0003863
Parent terms: is a oxidoreductase activity, acting on the aldehyde or oxo group of donors, disulfide as acceptor
Aspect: molecular function
Evidence codes: IEA electronic annotation; ISS sequence or structural similarity

Genes annotated directly (2):
- bkdA2 (2-oxoisovalerate dehydrogenase subunit beta): enables, IEA; ISS
- bkdA1 (2-oxoisovalerate dehydrogenase subunit alpha): enables, IEA; ISS
